NUDT1
Homo sapiens, miEAA, NPInter mature

microRNAs (11):
- hsa-miR-4297
- hsa-miR-450a-1-3p
- hsa-miR-365b-3p
- hsa-miR-193b-3p
- hsa-miR-1234-3p
- hsa-miR-330-3p
- hsa-miR-3180-3p
- hsa-miR-92a-1-5p
- hsa-miR-941
- hsa-miR-145-3p
- hsa-miR-365a-3p
